# epoxide hydrolase activity

Organism: Xenopus tropicalis
Source: Gene Ontology annotations
Aspect: molecular function
Evidence codes: IBA biological aspect of ancestor; IEA electronic annotation

Catalysis of the reaction: an epoxide + H2O = an ethanediol.

Genes annotated directly (6):
- ephx2 (epoxide hydrolase 2, cytoplasmic): enables, IEA
- ephx1 (epoxide hydrolase 1, microsomal (xenobiotic)): enables, IBA
- lta4h (leukotriene A4 hydrolase): enables, IBA
- ephx3 (epoxide hydrolase 3): enables, IEA
- LOC105946059 (epoxide hydrolase 1): enables, IBA
- ephx4 (epoxide hydrolase 4): enables, IEA

Identifier: GO:0004301
Parent terms: is a ether hydrolase activity
Child terms with annotated genes: cis-stilbene-oxide hydrolase activity (2)
